# Astrocytoma

Organism: Homo sapiens
Source: miEAA, HMDD precursor

microRNAs (35):
hsa-mir-335, hsa-mir-22, hsa-mir-133a-1, hsa-mir-210, hsa-mir-27a, hsa-mir-548b, hsa-mir-15b, hsa-mir-107, hsa-mir-497, hsa-mir-138-1, hsa-mir-106a, hsa-mir-542, hsa-mir-223, hsa-mir-15a, hsa-mir-23a, hsa-mir-221, hsa-mir-146a, hsa-mir-138-2, hsa-mir-195, hsa-mir-124-2, hsa-mir-21, hsa-mir-206, hsa-mir-183, hsa-mir-181b-2, hsa-mir-155,
hsa-mir-133a-2, hsa-mir-197, hsa-mir-128-1, hsa-mir-150, hsa-mir-124-1, hsa-mir-137, hsa-mir-181b-1, hsa-mir-149, hsa-mir-124-3, hsa-mir-34a
